Disease: Temple syndrome due to maternal uniparental disomy of chromosome 14
Species: Homo sapiens
Database: Orphanet rare diseases and associated genes
Description: A rare chromosomal anomaly characterized by prenatal and postnatal growth retardation, hypotonia, motor delay, early puberty, obesity, short adult stature, small hands and feet, mild intellectual disability, and mild dysmorphic facial features (frontal bossing, short nose with wide nasal tip, micrognathia, high palate, short philtrum).
Identifier: ORPHA:96184
Parent terms: is a Temple syndrome; is a Maternal uniparental disomy syndrome

Associated genes (3):
- DLK1 (delta like non-canonical Notch ligand 1): role in the phenotype, PMID:18176563
- MEG3 (maternally expressed 3): role in the phenotype, PMID:18176563 PMID:24801763
- RTL1 (retrotransposon Gag like 1): role in the phenotype, PMID:18176563
